# nuclear import (GO:0051170)

Organism: Caenorhabditis elegans
Source: WormEnrichr library GO Biological Process 2018
Set type: genes annotated to a Gene Ontology biological process

Genes (24):
- C37C3.12 (Pituitary tumor-transforming gene 1 protein-interacting protein)
- htip-2 (Protein HTATIP2)
- ima-1 (Importin subunit alpha-1)
- ima-2 (Importin subunit alpha-2)
- ima-3 (Importin subunit alpha-3)
- npp-10 (Nuclear pore complex protein Nup98)
- npp-11 (Nsp1_C domain-containing protein)
- npp-13 (Nuclear pore protein)
- npp-14 (Nuclear pore complex protein 14)
- npp-15 (Nuclear pore complex protein 15)
- npp-2 (Nuclear pore complex protein Nup85)
- npp-20 (Protein SEC13 homolog)
- npp-3 (Nuclear Pore complex Protein)
- npp-4 (Nucleoporin p58/p45)
- npp-5 (Nuclear pore complex protein 5)
- npp-7 (RanBP2-type domain-containing protein)
- npp-8 (Nucleoporin Nup133/Nup155-like C-terminal domain-containing protein;Nucleoporin Nup133/Nup155-like N-terminal domain-containing protein;Nucleoporin_N domain-containing protein)
- nrde-3 (Nuclear RNAi defective-3 protein)
- nxt-1 (NTF2-related export protein)
- ran-1 (GTP-binding nuclear protein ran-1)
- ran-4 (putative nuclear transport factor 2)
- T16G12.6 (Exportin-T)
- tsr-1 (Xpo1 domain-containing protein)
- xpo-2 (Exportin-2;Exportin-2 C-terminal domain-containing protein)
